Organism: Homo sapiens
Source: PTMsigDB
Category: disease-associated sites curated by PhosphoSitePlus

Proteins with sites that go up (9):
- AR (androgen receptor): S516 up; PMID 28415597
- BIK (BCL2 interacting killer): S124 up; PMID 24637719
- PELP1 (proline, glutamate and leucine rich protein 1): S1033 up; PMID 25788226
- PRMT7 (protein arginine methyltransferase 7): R531-m1 up
- RARA (retinoic acid receptor alpha): S77 up; PMID 33902658
- SRC (SRC proto-oncogene, non-receptor tyrosine kinase): Y419 up; PMID 26923594
- STAT3 (signal transducer and activator of transcription 3): Y705 up; K685-ac up; PMID 35091679
- TAB3 (TGF-beta activated kinase 1 (MAP3K7) binding protein 3): S408-gl up
- TRIM71 (tripartite motif containing 71): S3 up; PMID 31160797

Signature: breast cancer triple negative
